Set: PS1145
Species: Homo sapiens
Database: Harmonizome dataset CTD Gene-Chemical Interactions
Link: http://ctdbase.org/detail.go?type=chem&acc=C456319
Set type: chemical
Association: gene-chemical associations by manual literature curation
Measurement: association by literature curation

Genes (7):
CASP3, CHUK, IKBKB, MMP9, PARP1, TNF, VEGFA
